# PMC12146336-Data_Sheet_1.pdf-145-HIF1A_HIF1A

Organism: Homo sapiens
Source: Harmonizome dataset Rummagene Transcription Factor Associations 2026
Set type: transcription factor
Association: gene-transcription factor associations from automated text-mining of biomedical literature
Measurement: association by text-mining

Genes (18):
- AXL (AXL receptor tyrosine kinase)
- GPR132 (G protein-coupled receptor 132)
- IL15RA (interleukin 15 receptor subunit alpha)
- NAMPT (nicotinamide phosphoribosyltransferase)
- ICAM4 (intercellular adhesion molecule 4 (Landsteiner-Wiener blood group))
- ICAM1 (intercellular adhesion molecule 1)
- INHBA (inhibin subunit beta A)
- CYBB (cytochrome b-245 beta chain)
- GPC3 (glypican 3)
- F3 (coagulation factor III, tissue factor)
- ROS1 (ROS proto-oncogene 1, receptor tyrosine kinase)
- KCNJ2 (potassium inwardly rectifying channel subfamily J member 2)
- CSF1 (colony stimulating factor 1)
- GABBR1 (gamma-aminobutyric acid type B receptor subunit 1)
- IRAK2 (interleukin 1 receptor associated kinase 2)
- LPAR1 (lysophosphatidic acid receptor 1)
- LTA (lymphotoxin alpha)
- SLC31A1 (solute carrier family 31 member 1)

Study: PMC12146336
